# proximal portion of axoneme

Organism: Rattus norvegicus
Source: Gene Ontology annotations
Aspect: cellular component
Evidence codes: ISO sequence orthology

The portion of the axoneme that is close to the base of the cilium.

Genes annotated directly (1):
- Dnah11 (dynein, axonemal, heavy chain 11): located in, ISO

Identifier: GO:0120134
Synonyms: proximal part of axoneme
Parent terms: is a cellular anatomical structure; part of axoneme
